syndromic X-linked intellectual disability Raymond type
Danio rerio, Alliance of Genome Resources disease annotations

A syndromic X-linked intellectual disability characterized by intellectual disability and marfanoid habitus that has material basis in mutation in the ZDHHC9 gene on chromosome Xq26.1.

Identifier: DOID:0060824
Synonyms: MRXSR; syndromic X-linked mental retardation, Raymond type; syndromic X-linked mental retardation, Zdhhc9-related; X-linked syndromic intellectual developmental disorder Raymond type
Parent terms: is a syndromic X-linked intellectual disability
Evidence codes: IEA electronic annotation

Associated genes (1):
- zdhhc9 (zDHHC palmitoyltransferase 9): implicated via orthology, IEA based on ZDHHC9 (Hsa), Zdhhc9 (Mmu)
